Pleural thickening
Homo sapiens, Human Phenotype Ontology gene annotations

An increase in the thickness of the pleura, generally related to scarring of the pleural tissue.

Identifier: HP:0031944
Synonyms: Pleural incrassation
Parent terms: is a Abnormal pleura morphology

Genes with this phenotype in their diseases (4):
- CARD10 (caspase recruitment domain family member 10): immunodeficiency 89 and autoimmunity (OMIM:619632, 1/2)
- MDFIC (MyoD family inhibitor domain containing): lymphatic malformation 12 (OMIM:620014, 1/2)
- NHEJ1 (non-homologous end joining factor 1): Cernunnos-XLF deficiency (OMIM:611291, 1/1)
- SLC34A2 (solute carrier family 34 member 2): Pulmonary alveolar microlithiasis (ORPHA:60025, occasional)
